Organism: Homo sapiens
Source: Enrichr library GO Biological Process 2026
Set type: genes annotated to a Gene Ontology biological process
Resource: http://www.geneontology.org/

Genes (340):
SGMS1, TIPE2, DOCK8, SETD9, MAPT, SLA, ANKRD54, UBE2V1, PAK1, PIGBOS1, PDPK1, RFFL, ARHGAP22, ARHGAP21, BCL10, VAV3, TMBIM4, GRAP2, ARAP1, ARHGEF11, RASA4B, RRAGB, CHN2, SWAP70, RASA2,
KDR, ALOX15, PLEKHG6, PLPP3, RASAL2, SNW1, NGEF, TAGAP, PIP5K1A, ARHGAP35, CARD14, ARHGAP18, SRGAP3, RPL11, AKAP13, IL1B, ARHGEF4, USP2, RRAGC, SASH3, STRIP2, ROS1, ARHGEF17, RAPGEF3, ARHGEF10L,
TNFSF11, GBP7, STRN4, ARHGAP39, MLF1, VRK2, PTPMT1, ARHGAP40, CALM2, TNFAIP8, RRS1, ARHGAP8, NET1, ARHGEF5, ARHGEF10, TIFA, TAF1, ARHGAP11A, PIP4P1, TAB2, WNT5A, CSF1R, ARHGAP27, TAOK3, ARHGAP44,
NOP2, SMYD2, SUMO4, MYOC, ARHGAP9, NLGN1, GNA12, RCN3, STRN, CLEC6A, ARHGEF40, TBCK, ITGAV, NOP53, SKP1, PKHD1, AKT1, AMFR, CARD9, FLCN, FGD4, ARHGEF25, SIRT1, ARHGAP15, MCF2L,
URB2, SACK1D, RASA1, APP, EP300, MAP2K6, SAMD5, CHEK1, TRAF1, ARHGAP20, LYN, PLEKHG4, PAK3, WWC1, SYNGAP1, STK4, CEACAM1, ARHGAP23, RACGAP1, CAPN3, ARHGAP32, ARHGAP4, AURKB, DEF6, LRRK2,
PAK1IP1, EPHA4, PHLPP1, DOCK3, STRN3, RBX1, PPP2R1A, TRAF3, ARHGAP30, AKAP6, TRAF5, LBH, KALRN, EDA, PAK6, FGD2, GRB2, PTPN13, GRAP, SPATA13, NF1, RHOF, ULK4, PLEKHG1, SLC8A3,
PPM1A, BMP6, VAV1, UFL1, NLRP12, FGD5, PPM1K, RRAS, PREX2, ARHGAP29, TMEM127, TIAM2, TNF, ARHGAP10, MAP3K7, RHOD, RNF41, DLC1, NUAK2, PIP5K1C, GBA1, GMIP, KMT5A, RASSF2, PAK2,
DLG1, TIFAB, RPL5, HIPK2, STARD13, PTPN22, ACVR1, GNA13, DIPK2A, BCL3, TIPE3, F2RL1, REN, ARHGEF15, ITPR1, RASA4, PAK5, WWC2, CYLD, SQSTM1, CUL1, PAK4, DHRS3, VEGFA, RALBP1,
PTPN11, MINK1, CRNN, STRIP1, TTI1, UBE2N, FGF1, ARHGAP19, PLEKHG4B, CARD10, FBXO9, AURKA, ARHGAP11B, SHOC2, RIT2, BOP1, MYO9A, PREX1, DAB2IP, ARHGAP45, MOB3B, PRDM11, ARHGEF9, VWF, SAMSN1,
FGD3, PLK3, WWC3, TAB3, MAPKAPK5, RGN, TRIO, SPRED1, PTEN, TNIK, ARHGEF19, HSPB1, AKR1C3, DNMBP, EFNA1, PRMT5, AGER, FBXL2, ARHGEF3, RNF34, PIDD1, TRAF4, BST1, TREM2, DAPK2,
PPM1B, ARHGEF2, MCF2, ATP6AP2, GBP1, ARHGAP26, BCR, RASGRF2, NUAK1, MAP4K4, FGD1, PPP1R16B, CHEK2, ARHGAP28, CLEC7A, RHOU, ARHGAP5, RASA3, STK3, NF2, FAM13A, PIP5K1B, ARHGEF1, TAB1, TIAM1,
CPNE1, RASAL1, SYDE2, GPAT3, ARHGAP1, CDH5, SLC8A1, RICTOR, DYRK2, OBSCN, JPT2, RASAL3, TRAF6, SPRED2, STK40, SGK1, USP7, ZFAND6, ECT2, ARAF, OPTN, PYCARD, TRIM6, CARD11, RPF2,
ARHGEF28, LILRB4, SRGAP2, ARHGEF12, CD24, PDE3B, SH3BP1, KAT6A, CTNND1, PLCG2, EZR, PPP2CA, CHN1, MALT1, PLEKHG3, PPM1D, STK11, NEK8, MTOR, FAM13B, PECAM1, CMKLR1, ATM, PPM1N, MYO9B,
VAV2, TP53RK, ITFG2, SPHK2, PLEKHG5, ABR, DOCK2, MOB4, SLC8A2, ARHGAP6, STYXL1, ARHGAP31, CRK, ITSN1, TEK

Gene list: Regulation of Intracellular Signal Transduction (GO:1902531)
